Congenital communicating hydrocephalus
Homo sapiens, Orphanet rare diseases and associated genes

Identifier: ORPHA:269505
Parent terms: is a Congenital hydrocephalus

Associated genes (3):
- MPDZ (multiple PDZ domain crumbs cell polarity complex component): disease-causing germline mutation(s), PMID:23240096
- TRIM71 (tripartite motif containing 71): disease-causing germline mutation(s), PMID:29983323
- WDR81 (WD repeat domain 81): disease-causing germline mutation(s), PMID:28556411
